Organism: Aspergillus nidulans FGSC A4
Source: Gene Ontology annotations
Aspect: molecular function
Evidence codes: IBA biological aspect of ancestor

Genes annotated directly (1):
- ANIA_04101 (arsenic resistance protein): enables, IBA

GO term: antimonite transmembrane transporter activity
Enables the transfer of antimonite from one side of a membrane to the other.
Identifier: GO:0015104
Parent terms: is a transmembrane transporter activity
